# TG(20:4(5Z,8Z,11Z,14Z)/20:3n6/18:4(6Z,9Z,12Z,15Z))

Organism: Homo sapiens
Source: Harmonizome dataset HMDB Metabolites of Enzymes
Set type: metabolite
Association: protein-metabolite associations by manual literature curation
Measurement: association by literature curation

Genes (34):
- APOA1 (apolipoprotein A1)
- APOA4 (apolipoprotein A4)
- APOA5 (apolipoprotein A5)
- APOB (apolipoprotein B)
- APOC3 (apolipoprotein C3)
- APOE (apolipoprotein E)
- CD36 (CD36 molecule (CD36 blood group))
- CEL (carboxyl ester lipase)
- CES1 (carboxylesterase 1)
- CETP (cholesteryl ester transfer protein)
- CPT1A (carnitine palmitoyltransferase 1A)
- CPT1B (carnitine palmitoyltransferase 1B)
- CPT2 (carnitine palmitoyltransferase 2)
- DGAT1 (diacylglycerol O-acyltransferase 1)
- DGAT2 (diacylglycerol O-acyltransferase 2)
- LIPA (lipase A, lysosomal acid type)
- LIPC (lipase C, hepatic type)
- LIPE (lipase E, hormone sensitive type)
- LIPF (lipase F, gastric type)
- LIPG (lipase G, endothelial type)
- LPL (lipoprotein lipase)
- MGLL (monoglyceride lipase)
- MOGAT1 (monoacylglycerol O-acyltransferase 1)
- MOGAT2 (monoacylglycerol O-acyltransferase 2)
- MOGAT3 (monoacylglycerol O-acyltransferase 3)
- MTTP (microsomal triglyceride transfer protein)
- P4HB (prolyl 4-hydroxylase subunit beta)
- PLB1 (phospholipase B1)
- PNLIP (pancreatic lipase)
- PNLIPRP1 (pancreatic lipase related protein 1)
- PNLIPRP2 (pancreatic lipase related protein 2 (gene/pseudogene))
- PNPLA3 (patatin like domain 3, 1-acylglycerol-3-phosphate O-acyltransferase)
- PNPLA4 (patatin like domain 4, phospholipase and triacylglycerol lipase)
- SLC27A1 (solute carrier family 27 member 1)

Link: http://www.hmdb.ca/metabolites/HMDB54215
